DLR muscle(WBbt:0008263)
Caenorhabditis elegans, WormEnrichr library Anatomic Associations WormBase 2018

Set type: genes associated with an anatomical structure

Genes (10):
egl-18, elt-6, fkh-2, fozi-1, hlh-1, hlh-8, let-381, lin-12, pes-1, pha-1
